sterile (part 2 of 5)
Caenorhabditis elegans, WormBase phenotype annotations

Animals generate defective gametes, are otherwise unable to reproduce or they generate progeny that are unable to reproduce.

Identifier: WBPhenotype:0000688
Synonyms: semi sterile
Parent terms: is a fertility reduced
Child terms with annotated genes: male sterile (34); hermaphrodite sterile (1062); sterile progeny (805); adult-onset sterility (1)
Further genes annotated only to more specific terms: 660

Genes whose perturbation gives this phenotype, continued:
- dnj-4: (allele) WB:WBVar00604047
- dnj-8: (allele) WB:WBVar01474353
- dnsn-1 (Downstream Neighbor of SoN homolog): (RNAi) WBPaper00029258
- doxa-1: (allele) WB:WBVar00317295
- dph-1: (allele) WB:WBVar00249511
- dpl-1: (RNAi) WBPaper00033122; (RNAi) WBPaper00046953
- dpy-14: (allele) WBPaper00067166
- dpy-20: (allele) WB:WBVar00317283; (allele) WB:WBVar01429592
- dpy-22: (RNAi) WBPaper00027756
- dpy-23: (allele) WB:WBVar02125198
- dpy-26 (Condensin complex subunit dpy-26): (allele) WBPaper00000666; (allele) WB:WBVar00252114
- dpy-28: (allele) WB:WBVar00252201
- dpy-30: (RNAi) WBPaper00027756
- drag-1: (allele) WB:WBVar00252381
- dre-1: (RNAi) WBPaper00029258; (RNAi) WBPaper00040984
- drh-3: (allele) WBPaper00027057; (RNAi) WBPaper00027057
- dro-1: (allele) WB:WBVar00296322
- droe-4: (allele) WB:WBVar02148287
- drsh-1: (allele) WBPaper00024573
- dsb-1: (allele) WB:WBVar00317286
- dsbn-1: (allele) WB:WBVar00600964; (allele) WB:WBVar02125151
- dsh-2: (RNAi) WBPaper00027756
- dss-1: (allele) WBPaper00031869; (RNAi) WBPaper00031869
- dut-1: (RNAi) WBPaper00038381
- dvc-1: (allele) WB:WBVar00604079
- dve-1: (allele) WB:WBVar00249311; (RNAi) WBPaper00027756; (RNAi) WBPaper00027135
- dxbp-1: (RNAi) WBPaper00029258; (RNAi) WBPaper00036244
- dyci-1: (allele) WB:WBVar00296305; (RNAi) WBPaper00040984
- dyf-13: (allele) WB:WBVar02148336
- dylt-2: (allele) WB:WBVar00251037
- dylt-3: (allele) WB:WBVar00251043
- dyn-1: (allele) WB:WBVar00249878; (RNAi) WBPaper00038381; (RNAi) WBPaper00046120
- dyrb-1: (allele) WB:WBVar00251494
- E01B7.2: (allele) WB:WBVar00251192
- E02D9.1: (allele) WB:WBVar01429559; (allele) WB:WBVar02125212
- E02H1.1: (RNAi) WBPaper00029258; (RNAi) WBPaper00040559
- E02H1.5: (allele) WB:WBVar00252135
- E02H9.3: (RNAi) WBPaper00038381
- E03H4.8: (RNAi) WBPaper00038381
- E04F6.4: (RNAi) WBPaper00029258
- ears-2: (RNAi) WBPaper00029258
- eas-1 (putative Golgi transport protein 1): (RNAi) WBPaper00029258
- eat-16: (allele) WB:WBVar00249790; (allele) WB:WBVar00249803
- eat-18: (allele) WB:WBVar02148335
- eat-2: (allele) WB:WBVar00604053
- eat-3 (Dynamin-like GTPase OPA1, mitochondrial): (allele) WB:WBVar00250124
- eat-6: (RNAi) WBPaper00040559
- ech-8 (Enoyl-CoA Hydratase): (allele) WB:WBVar02146296
- eco-1: (allele) WB:WBVar00600905
- ect-2: (allele) WB:WBVar00144297; (RNAi) WBPaper00026774; (RNAi) WBPaper00038381
- eef-1A.1: (allele) WB:WBVar00241017; (RNAi) WBPaper00038381
- eef-1G: (allele) WB:WBVar00252074; (RNAi) WBPaper00038381
- eef-2: (RNAi) WBPaper00038381
- eel-1: (allele) WB:WBVar01473769
- efl-1: (RNAi) WBPaper00031554
- efn-3 (Ephrin RBD domain-containing protein): (RNAi) WBPaper00027756
- efn-4: (RNAi) WBPaper00027756
- efr-3: (allele) WB:WBVar00249887; (RNAi) WBPaper00038381
- efsc-1 (Tr-type G domain-containing protein): (allele) WB:WBVar02125502
- eftu-2 (Tr-type G domain-containing protein): (RNAi) WBPaper00029258; (RNAi) WBPaper00032287; (RNAi) WBPaper00038381
- egal-1 (Egalitarian protein homolog): (allele) WB:WBVar00252474
- egc-3: (allele) WB:WBVar02146687
- egg-3: (allele) WB:WBVar00250203; (RNAi) WBPaper00038381; (RNAi) WBPaper00031014
- egg-4: (RNAi) WBPaper00038381
- egg-5: (RNAi) WBPaper00038381
- egg-6: (RNAi) WBPaper00038381
- egl-13: (allele) WBPaper00003386
- egl-15: (RNAi) WBPaper00027756
- egl-18: (RNAi) WBPaper00027756; (RNAi) WBPaper00027135; (RNAi) WBPaper00029258
- egl-19: (allele) WB:WBVar02147151
- egl-26: (allele) WBPaper00000922
- egl-27: (RNAi) WBPaper00027756
- egl-30: (RNAi) WBPaper00027756; (RNAi) WBPaper00027135
- egl-38: (allele) WB:WBVar00089608; (allele) WB:WBVar00252534
- egl-43: (allele) WB:WBVar00250766; (RNAi) WBPaper00036019
- egl-44: (allele) WB:WBVar00296387
- egl-45: (allele) WB:WBVar00604071; (RNAi) WBPaper00038381
- egl-8: (RNAi) WBPaper00027756
- ego-1: (allele) WB:WBVar00249561; (allele) WB:WBVar02145161; (RNAi) WBPaper00027756
- ego-2: (allele) WB:WBVar00251182
- ehbp-1: (allele) WB:WBVar00251396; (RNAi) WBPaper00029258
- ehs-1: (allele) WB:WBVar02148200
- eif-1: (allele) WB:WBVar00252879
- eif-1.A: (RNAi) WBPaper00040559; (RNAi) WBPaper00036019
- eif-2alpha: (allele) WB:WBVar02125158
- eif-2Bbeta: (RNAi) WBPaper00029258
- eif-2Bdelta: (RNAi) WBPaper00038381
- eif-2beta: (RNAi) WBPaper00038381
- eif-2Bgamma: (RNAi) WBPaper00029258
- eif-2gamma (protein-synthesizing GTPase): (RNAi) WBPaper00038381
- eif-3.B: (RNAi) WBPaper00038381
- eif-3.C: (RNAi) WBPaper00038381
- eif-3.D: (RNAi) WBPaper00038381
- eif-3.E: (RNAi) WBPaper00038381
- eif-3.I: (RNAi) WBPaper00038381
- eif-4A3: (RNAi) WBPaper00029258; (RNAi) WBPaper00036244
- eif-6: (RNAi) WBPaper00040559
- ekl-1: (allele) WB:WBVar00250581; (RNAi) WBPaper00025139
- ekl-4: (allele) WB:WBVar00250681; (RNAi) WBPaper00029258
- ekl-6: (allele) WB:WBVar00250858
- ekl-7: (RNAi) WBPaper00036429; (RNAi) WBPaper00038381
- elb-1: (RNAi) WBPaper00029258; (RNAi) WBPaper00026616
- elc-1: (allele) WB:WBVar00251281; (RNAi) WBPaper00026616
- elt-1: (RNAi) WBPaper00034714
- elt-2: (allele) WB:WBVar00252744; (allele) WB:WBVar01473791; (RNAi) WBPaper00038381
- emb-1 (Anaphase-promoting complex subunit emb-1): (allele) WBPaper00039858
- emb-27: (RNAi) WBPaper00036019
- emb-30: (allele) WBPaper00003989; (allele) WBPaper00029006; (allele) WB:WBVar00253063; 7 more
- emb-4: (allele) WB:WBVar00251062
- emb-5: (RNAi) WBPaper00040984
- emb-8 (NADPH--cytochrome P450 reductase): (RNAi) WBPaper00029258
- emb-9: (RNAi) WBPaper00040559
- emo-2: (allele) WB:WBVar00095081
- emo-3: (allele) WB:WBVar00095083
- emo-4: (allele) WB:WBVar00604107
- emo-5: (allele) WB:WBVar00095087
- emo-6: (allele) WB:WBVar00095088
- end-1: (allele) WB:WBVar02148287; (RNAi) WBPaper00029258
- enol-1: (RNAi) WBPaper00031019
- enpl-1: (allele) WB:WBVar00252346; (RNAi) WBPaper00030935
- ent-2: (allele) WB:WBVar01429556
- enu-3.1: (allele) WB:WBVar00252950
- eol-1: (allele) WB:WBVar02148287
- epg-3: (allele) WB:WBVar00600864
- epg-5: (allele) WB:WBVar00249563; (allele) WB:WBVar02147747; (allele) WB:WBVar02147748; 2 more
- epi-1: (allele) WBPaper00002978; (allele) WB:WBVar00241558; (allele) WB:WBVar01473875; 3 more
- epn-1: (allele) WB:WBVar00252053
- eps-8 (SAM domain-containing protein;SH3 domain-containing protein): (RNAi) WBPaper00027756
- ept-1: (allele) WB:WBVar00251871
- erfa-1: (RNAi) WBPaper00038381
- erfa-3: (RNAi) WBPaper00029258; (RNAi) WBPaper00038381
- ergi-3: (allele) WB:WBVar01474146
- erh-2: (RNAi) WBPaper00038381
- eri-1: (allele) WBPaper00035199
- eri-3: (allele) WBPaper00000495; (allele) WBPaper00035199; (allele) WBPaper00038150
- erm-1: (allele) WB:WBVar00249709
- ero-1: (allele) WB:WBVar00250719
- ess-2: (allele) WB:WBVar02147044
- etc-1: (allele) WB:WBVar00600968
- etr-1: (allele) WB:WBVar01474097; (RNAi) WBPaper00029258
- ets-4: (allele) WB:WBVar00252238
- evl-1: (allele) WB:WBVar00000203
- evl-12: (allele) WB:WBVar00000199
- evl-13: (allele) WB:WBVar00000197
- evl-14: (allele) WB:WBVar00000186
- evl-15: (allele) WB:WBVar00000212
- evl-16: (allele) WB:WBVar00000183
- evl-17: (allele) WB:WBVar00000184
- evl-18: (allele) WB:WBVar00000205; (RNAi) WBPaper00036019
- evl-19: (allele) WB:WBVar00000188
- evl-2: (allele) WB:WBVar00000207
- evl-20: (allele) WB:WBVar00000193
- evl-21: (allele) WB:WBVar00000210
- evl-23: (allele) WB:WBVar00000196
- evl-24: (allele) WB:WBVar00000211
- evl-3: (allele) WB:WBVar00000189
- evl-4: (allele) WB:WBVar00000191
- evl-6: (allele) WB:WBVar00000208
- evl-7: (allele) WB:WBVar00000198
- evl-8: (allele) WB:WBVar00000192
- evl-9: (allele) WB:WBVar00000209
- exc-5 (DH domain-containing protein): (allele) WB:WBVar00249460
- exoc-7: (allele) WB:WBVar01473762
- exos-2 (Exosome complex component RRP4 homolog): (allele) WB:WBVar02125521
- exos-3 (Exosome complex component RRP40): (allele) WB:WBVar02141128; (RNAi) WBPaper00040559
- exos-4.1: (allele) WB:WBVar02143906; (allele) WB:WBVar02143907
- exos-4.2: (allele) WB:WBVar02143908
- exos-9: (RNAi) WBPaper00038381
- exp-2 (BTB domain-containing protein): (allele) WB:WBVar02125146
- eya-1: (allele) WB:WBVar00249788
- F01F1.11: (RNAi) WBPaper00005486
- F01G10.10: (allele) WB:WBVar02146296
- F01G10.9: (allele) WB:WBVar02146296; (RNAi) WBPaper00038381
- F01G4.6: (RNAi) WBPaper00026635
- F10C1.1: (allele) WB:WBVar00250725
- F10D11.6: (allele) WB:WBVar00251642
- F10D7.5: (allele) WB:WBVar02125172
- F10E9.4: (RNAi) WBPaper00040559; (RNAi) WBPaper00036019
- F10E9.5: (RNAi) WBPaper00040559; (RNAi) WBPaper00036019
- F11A10.5: (RNAi) WBPaper00029258
- F13B12.1: (RNAi) WBPaper00026635
- F13C5.2: (RNAi) WBPaper00029258
- F13E6.2: (RNAi) WBPaper00029258
- F13H8.2: (RNAi) WBPaper00040559
- F15A2.10: (allele) WB:WBVar02146689
- F15A2.12 (ncRNA): (allele) WB:WBVar02146689
- F15A2.8: (allele) WB:WBVar02146689
- F15D3.4: (RNAi) WBPaper00038381
- F15D4.4: (allele) WB:WBVar00251518
- F16B12.6: (allele) WB:WBVar00296737
- F17C11.15: (allele) WB:WBVar00252074
- F18H3.1: (allele) WB:WBVar02146689
- F18H3.6: (allele) WB:WBVar02146689
- F19B6.1: (allele) WB:WBVar00251269
- F20H11.4: (allele) WB:WBVar00597592
- F21D5.7: (RNAi) WBPaper00038381
- F21H12.11: (allele) WBPaper00035905
- F22B3.10: (allele) WB:WBVar02148326
- F22B3.13 (ncRNA): (allele) WB:WBVar02148326
- F22B3.5: (allele) WB:WBVar02148326
- F22B3.7: (allele) WB:WBVar02148326
- F22B3.8: (RNAi) WBPaper00027756
- F22D6.16 (ncRNA): (RNAi) WBPaper00029258
- F22G12.3: (RNAi) WBPaper00038381
- F22H10.2: (allele) WB:WBVar02148009
- F22H10.3: (allele) WB:WBVar02148009
- F23B12.7: (allele) WB:WBVar00317317
- F23H11.2: (RNAi) WBPaper00038381
- F23H11.5 (Deltamethrin resistance protein prag01 domain-containing protein): (allele) WB:WBVar00249918; (allele) WB:WBVar00250014; (RNAi) WBPaper00029258
- F23H12.3 (IncG): (allele) WB:WBVar00252472
- F25D1.10: (allele) WB:WBVar02148285
- F25D1.11: (allele) WB:WBVar02148285
- F25D1.3: (allele) WB:WBVar02148285
- F25D1.5: (allele) WB:WBVar02148285
- F25D1.7: (allele) WB:WBVar02148285
- F25D1.8: (allele) WB:WBVar02148285
- F25D1.9: (allele) WB:WBVar02148285
- F25H2.12: (allele) WB:WBVar00251585; (RNAi) WBPaper00029258
- F25H2.14: (allele) WB:WBVar00251585; (RNAi) WBPaper00029258
- F25H2.16: (allele) WB:WBVar00251585
- F26A3.11: (allele) WB:WBVar02145161
- F26A3.4: (allele) WB:WBVar02145161
- F26A3.5: (allele) WB:WBVar01473854; (allele) WB:WBVar02145161
- F26D10.24: (RNAi) WBPaper00025163; (RNAi) WBPaper00046852
- F26E4.14: (allele) WB:WBVar00252407
- F26E4.16: (allele) WB:WBVar00252407
- F26E4.4: (RNAi) WBPaper00040559
- F26E4.7: (allele) WB:WBVar00251903
- F27C1.3: (RNAi) WBPaper00040559
- F27E5.3 (uncharacterized protein): (allele) WB:WBVar00249497
- F28C6.11: (RNAi) WBPaper00038381
- F28C6.8: (allele) WB:WBVar02125529; (allele) WB:WBVar02141154
- F28D1.13: (RNAi) WBPaper00038381
- F29B9.11: (RNAi) WBPaper00029258
- F31C3.15: (allele) WB:WBVar02148058
- F32B5.1: (allele) WB:WBVar00252509
- F32D8.4: (allele) WB:WBVar00251294
- F32G8.2: (allele) WB:WBVar02148285
- F33D11.10: (RNAi) WBPaper00029258
- F33D4.6: (RNAi) WBPaper00027756
- F33E11.2: (RNAi) WBPaper00027756
- F34D10.3: (RNAi) WBPaper00036019
- F35G12.15: (allele) WBPaper00028999
- F35G12.5: (RNAi) WBPaper00029258
- F35H10.6: (allele) WB:WBVar00251193
- F37A4.5: (RNAi) WBPaper00029258
- F37A4.6: (RNAi) WBPaper00029258
- F37C12.14: (RNAi) WBPaper00029258; (RNAi) WBPaper00036244
- F37F2.2: (allele) WB:WBVar00250559
- F38A1.8: (RNAi) WBPaper00038381
- F38E1.3: (allele) WB:WBVar00252579
- F39H2.3: (allele) WB:WBVar00250967
- F40F8.11: (RNAi) WBPaper00005160
- F40F8.5: (RNAi) WBPaper00005160
- F40G12.10: (allele) WB:WBVar00597593
- F42A8.1: (allele) WB:WBVar02146654
- F42A8.4: (allele) WB:WBVar02146654
- F42G8.8: (allele) WB:WBVar00597600
- F42H10.11: (allele) WB:WBVar02147044
- F42H10.12: (allele) WB:WBVar02147044
- F42H10.13: (allele) WB:WBVar02147044
- F42H10.14 (ncRNA): (allele) WB:WBVar02147044
- F42H10.15 (ncRNA): (allele) WB:WBVar02147044
- F42H10.16: (allele) WB:WBVar02147044
- F42H10.2: (allele) WB:WBVar02147044
- F42H10.3: (allele) WB:WBVar02147044
- F42H10.6: (allele) WB:WBVar02147044
- F42H10.9: (allele) WB:WBVar02147044
- F43E2.1: (RNAi) WBPaper00025139
- F44E2.7: (allele) WB:WBVar00252810
- F44E5.1: (RNAi) WBPaper00026635
- F45F2.9: (RNAi) WBPaper00029258
- F45G2.8: (RNAi) WBPaper00029258; (RNAi) WBPaper00038381
- F45H10.2: (RNAi) WBPaper00046981
- F47B10.10: (allele) WB:WBVar00251736
- F47B7.14: (allele) WB:WBVar02144069
- F47B7.2: (allele) WB:WBVar02144069
- F47G4.4: (RNAi) WBPaper00037682
- F47G6.t1: (RNAi) WBPaper00029258
- F48A9.4: (allele) WB:WBVar00250416
- F48C1.3: (allele) WB:WBVar00251769
- F48E8.3: (allele) WB:WBVar00250893
- F48G7.5: (RNAi) WBPaper00038381
- F49C12.12 (DUF1648 domain-containing protein;Ribonuclease kappa): (RNAi) WBPaper00038381
- F49E2.5: (allele) WB:WBVar02125159; (allele) WB:WBVar02125205
- F52B11.2: (allele) WB:WBVar01474359
- F52C6.3: (RNAi) WBPaper00029258
- F52D10.2 (PID domain-containing protein): (RNAi) WBPaper00037682
- F52D10.4: (allele) WB:WBVar00317284
- F53E2.2: (RNAi) WBPaper00036019
- F53F4.25: (allele) WB:WBVar02125272
- F54C4.7: (allele) WB:WBVar00250298
- F54C9.12: (allele) WB:WBVar00249441; (RNAi) WBPaper00040984
- F54C9.9: (RNAi) WBPaper00029258
- F54D1.6: (RNAi) WBPaper00036019
- F54D12.22: (allele) WB:WBVar00250051
- F54D12.23: (allele) WB:WBVar00250051
- F54D5.5: (allele) WB:WBVar00251732
- F54E7.11: (RNAi) WBPaper00029258; (RNAi) WBPaper00038381
- F54H5.3: (allele) WB:WBVar00251484
- F55C12.11: (allele) WB:WBVar02148200
- F55C12.16: (allele) WB:WBVar02148200
- F55C12.19: (RNAi) WBPaper00027135
- F55C12.4: (allele) WB:WBVar02148200
- F55C12.9: (allele) WB:WBVar02148200
- F55F10.1: (allele) WB:WBVar00252603
- F55F8.3 (Periodic tryptophan protein 2 homolog): (RNAi) WBPaper00036019
- F56C11.3: (allele) WB:WBVar01429547; (allele) WB:WBVar01473748
- F56C9.12: (allele) WB:WBVar00249349
- F56D1.1: (allele) WB:WBVar00249841
- F56D2.2: (RNAi) WBPaper00031057
- F56F11.4 (AAA+ ATPase domain-containing protein): (RNAi) WBPaper00029258
- F57B10.8 (Activator of basal transcription 1): (RNAi) WBPaper00029258
- F57B9.13: (allele) WB:WBVar00252925; (allele) WB:WBVar00600928; (allele) WB:WBVar01474422
- F57B9.8: (allele) WB:WBVar00252925; (RNAi) WBPaper00036429
- F57H12.10: (allele) WB:WBVar00250840
- F58E10.8: (allele) WB:WBVar02148287
- F59B2.11: (allele) WB:WBVar02145120
- F59B2.12: (allele) WB:WBVar02145120
- F59B2.14: (allele) WB:WBVar02145120
- F59B2.16: (allele) WB:WBVar02145120
- F59B2.17: (allele) WB:WBVar02145120
- F59B2.18: (allele) WB:WBVar02145120
- F59B2.8: (allele) WB:WBVar02145120
- F59B2.9: (allele) WB:WBVar02145120
- F59C6.12: (RNAi) WBPaper00038381
- F59E12.17: (RNAi) WBPaper00038381
- F59E12.3: (RNAi) WBPaper00027135
- F59G1.10: (allele) WB:WBVar02146687
- F59G1.11: (allele) WB:WBVar02146687
- F59G1.12: (allele) WB:WBVar02146687
- F59G1.14: (allele) WB:WBVar02146687
- F59G1.4: (allele) WB:WBVar02146687
- fah-1 (Fumarylacetoacetase): (allele) WB:WBVar00252418
- fan-1: (allele) WB:WBVar00249471
- farl-11 (DUF3402 domain-containing protein;Far11/STRP C-terminal domain-containing protein): (allele) WB:WBVar01474113
- fars-1: (RNAi) WBPaper00038381
- fasn-1: (RNAi) WBPaper00038381
- fat-6: (RNAi) WBPaper00040559; (RNAi) WBPaper00040984; (RNAi) WBPaper00042257
- fat-7: (RNAi) WBPaper00040559
- fath-1: (RNAi) WBPaper00040559; (RNAi) WBPaper00036019
- fau-1: (allele) WB:WBVar01473759
- fbf-1: (allele) WBPaper00035905; (RNAi) WBPaper00027756
- fbf-2: (allele) WBPaper00035905; (allele) WB:WBVar00250182; (RNAi) WBPaper00027756; 1 more
- fbl-1: (allele) WB:WBVar00250261
- fbn-1: (allele) WB:WBVar00249339; (RNAi) WBPaper00026635
- fbxa-76: (allele) WB:WBVar00597583
- fbxb-41: (RNAi) WBPaper00026635; (RNAi) WBPaper00029258
- fbxl-2: (allele) WB:WBVar00317333
- fcp-1: (allele) WB:WBVar00250988
- fdps-1: (RNAi) WBPaper00038381
- fdx-2: (allele) WB:WBVar00603972; (allele) WB:WBVar02143889
- fem-1: (allele) WBPaper00031903
- fem-2: (allele) WBPaper00000922; (allele) WB:WBVar00249385
- fem-3: (allele) WBPaper00000922; (allele) WB:WBVar00252640
- fer-1: (allele) WBPaper00000495
- fer-6: (allele) WBPaper00000495
- fer-7: (allele) WBPaper00000495
- fezf-1: (allele) WB:WBVar00250397
- fib-1: (RNAi) WBPaper00038381
- figl-1: (allele) WBPaper00041090; (RNAi) WBPaper00041090
- fitm-2: (allele) WB:WBVar00252266
- fkb-6: (allele) WB:WBVar00251468
- fkh-6: (RNAi) WBPaper00036019
- fkh-7: (allele) WB:WBVar00252860
- fli-1: (allele) WB:WBVar00249410
- flr-1: (RNAi) WBPaper00040984
- fncm-1: (RNAi) WBPaper00005486
- fnta-1: (RNAi) WBPaper00029258
- fog-1: (allele) WB:WBVar00296369
- fog-3: (allele) WBPaper00002112; (allele) WB:WBVar00252874; (allele) WB:WBVar00296356
- folt-1: (allele) WBPaper00036214
- fos-1: (allele) WB:WBVar00000195; (RNAi) WBPaper00036019
- frh-1: (allele) WB:WBVar01429601; (RNAi) WBPaper00028282
- frm-1: (RNAi) WBPaper00038274
- frpr-10: (allele) WB:WBVar00249914
- fshr-1: (allele) WB:WBVar00252525
- ftt-2: (allele) WB:WBVar00250478; (RNAi) WBPaper00027756; (RNAi) WBPaper00029258; 1 more
- fust-1: (allele) WB:WBVar02148336; (RNAi) WBPaper00005160
- fzo-1: (allele) WB:WBVar02148200
- fzy-1: (allele) WBPaper00029006
- gad-3: (allele) WB:WBVar00252264
- gale-1: (allele) WB:WBVar00252002
- garr-1: (allele) WB:WBVar02144783; (RNAi) WBPaper00040559
- gars-1: (RNAi) WBPaper00038381; (RNAi) WBPaper00040559
- gas-1: (RNAi) WBPaper00040984
- gasr-8: (RNAi) WBPaper00036429
- gbf-1: (allele) WB:WBVar00251942; (RNAi) WBPaper00038381; (RNAi) WBPaper00036019
- gcc-2: (allele) WB:WBVar00250450
- gck-1: (RNAi) WBPaper00005453; (RNAi) WBPaper00038381; (RNAi) WBPaper00032251
- gck-3: (allele) WBPaper00031261; (RNAi) WBPaper00036434
- gcn-1: (allele) WB:WBVar00252566
- gcp-2.1: (allele) WBPaper00049244
- gcp-2.2: (allele) WB:WBVar02125217
- gdh-1 (Glutamate dehydrogenase): (RNAi) WBPaper00029258; (RNAi) WBPaper00040984
- gdi-1 (Rab GDP dissociation inhibitor): (allele) WB:WBVar00249692; (RNAi) WBPaper00036293
- gei-17: (allele) WB:WBVar00251567
- gei-4 (BZIP domain-containing protein): (RNAi) WBPaper00027135; (RNAi) WBPaper00038381; (RNAi) WBPaper00036019
- gen-1: (RNAi) WBPaper00029258; (RNAi) WBPaper00032287; (RNAi) WBPaper00036708
- gex-2: (allele) WBPaper00032907
- gex-3 (Membrane-associated protein gex-3): (RNAi) WBPaper00027756; (RNAi) WBPaper00027135
- gfat-1 (glutamine--fructose-6-phosphate transaminase (isomerizing)): (RNAi) WBPaper00038381
- gfat-2: (allele) WB:WBVar02148326; (RNAi) WBPaper00029258; (RNAi) WBPaper00038381
- gfi-2: (RNAi) WBPaper00029258
- gfl-1: (allele) WB:WBVar00250443
- gfm-1: (allele) WB:WBVar00252120; (allele) WB:WBVar00252158
- gfrp-1: (allele) WB:WBVar00597541
- ggtb-1 (putative geranylgeranyl transferase type-2 subunit beta): (allele) WB:WBVar02125564; (allele) WB:WBVar02125621; (allele) WB:WBVar02141140; 3 more
- gip-2 (Gamma-tubulin interacting protein 2): (RNAi) WBPaper00029258
- glb-14: (allele) WB:WBVar00296355
- glb-6: (allele) WB:WBVar00252044
- gld-1: (RNAi) WBPaper00005966; (RNAi) WBPaper00038381; (RNAi) WBPaper00040984
- gld-2: (allele) WBPaper00003985; (allele) WBPaper00051218; (allele) WB:WBVar02146843; 5 more
- gld-3: (RNAi) WBPaper00005486; (RNAi) WBPaper00038381
- gld-4: (RNAi) WBPaper00033153
- gldi-1: (allele) WB:WBVar00250484; (RNAi) WBPaper00027135
- gldi-7: (RNAi) WBPaper00040559
- gldi-8: (allele) WB:WBVar00252882
- glf-1 (Amine oxidase domain-containing protein): (allele) WB:WBVar00251300; (allele) WB:WBVar00251475
- glit-1: (RNAi) WBPaper00028381; (RNAi) WBPaper00040559
- glp-1: (allele) WBPaper00001008; (allele) WBPaper00040544; (allele) WBPaper00060633; 3 more
- glp-4: (allele) WBPaper00064734; (allele) WB:WBVar00252519; (RNAi) WBPaper00038381; 1 more
- glr-4: (allele) WB:WBVar00251939
- glrx-3: (allele) WB:WBVar00600957
- glrx-5: (allele) WB:WBVar00252459
- gls-1 (Germline survival defective-1): (RNAi) WBPaper00029258; (RNAi) WBPaper00033153
- gmn-1: (allele) WB:WBVar00251139
- gna-2: (RNAi) WBPaper00029258; (RNAi) WBPaper00038381; (RNAi) WBPaper00040984
- gogo-1 (Thrombospondin type-1 domain-containing protein 1): (RNAi) WBPaper00029258
- gon-1: (allele) WB:WBVar00251919; (RNAi) WBPaper00036019; (RNAi) WBPaper00064401
- gon-14: (RNAi) WBPaper00029258
- gon-2: (allele) WBPaper00036046; (allele) WB:WBVar00251751
- gon-3: (allele) WB:WBVar00144871
- gon-4: (allele) WB:WBVar00144879
- gon-5: (allele) WB:WBVar00604180
- gon-6: (allele) WB:WBVar00604181
- gop-2: (RNAi) WBPaper00027135
- gop-3: (allele) WB:WBVar00252004; (RNAi) WBPaper00027135
- got-2.1: (RNAi) WBPaper00029258
- gpa-16: (RNAi) WBPaper00006200
- gpb-1: (RNAi) WBPaper00040984
- gpc-2: (allele) WB:WBVar00296739; (RNAi) WBPaper00027756; (RNAi) WBPaper00054747
- gplb-1: (allele) WB:WBVar00252047
- gpr-1: (RNAi) WBPaper00036019
- gpr-2: (RNAi) WBPaper00036019
- grd-1: (allele) WB:WBVar00600849
- grdn-1: (allele) WB:WBVar02125148
- grl-17 (Ground-like domain-containing protein): (RNAi) WBPaper00036429
- gsa-1: (RNAi) WBPaper00036019
- gsk-3: (allele) WB:WBVar00251146; (RNAi) WBPaper00036019
- gsox-1 (C2H2-type domain-containing protein): (allele) WB:WBVar00252515; (RNAi) WBPaper00040559
- gsp-1: (allele) WB:WBVar00252875; (RNAi) WBPaper00027756; (RNAi) WBPaper00027135; 1 more
- gsp-2: (allele) WB:WBVar00249349
- gspd-1: (allele) WB:WBVar00252455; (RNAi) WBPaper00040984
- gsr-1: (allele) WB:WBVar00252228
- gss-1: (allele) WB:WBVar00249704
- gst-25: (RNAi) WBPaper00029258
- gtap-1: (allele) WB:WBVar02148200
- gtf-2F1: (RNAi) WBPaper00029258
- gtf-2H2C: (allele) WB:WBVar02148010
- gtf-2H3: (allele) WB:WBVar00250493
- gtf-2H4: (allele) WB:WBVar02146263; (allele) WB:WBVar02146648
- gtl-1: (allele) WB:WBVar00249398
- gtl-2: (allele) WB:WBVar00250456
- gtnt-39: (RNAi) WBPaper00029258
- gtsf-1: (allele) WBPaper00054528
- guk-1: (allele) WB:WBVar00251474
- gut-2: (allele) WB:WBVar01473742; (RNAi) WBPaper00047010
- gvd-1: (allele) WBPaper00066528
- H06A10.1: (allele) WB:WBVar02146689
- H06A10.3: (allele) WB:WBVar02146689
- H06A10.t1: (allele) WB:WBVar02146689
- H06I04.3 (Putative rRNA methyltransferase;rRNA methyltransferase): (allele) WB:WBVar00600887; (RNAi) WBPaper00040559
- H06I04.5: (allele) WB:WBVar00603973
- H06I04.8 (ncRNA): (RNAi) WBPaper00038381
- H06I04.9 (ncRNA): (RNAi) WBPaper00038381
- H12I13.7: (allele) WBPaper00035905; (allele) WB:WBVar00250182
- H41C03.1: (allele) WB:WBVar02148200
- H41C03.2: (allele) WB:WBVar02148200
- H41C03.3: (allele) WB:WBVar02148200
- hal-2: (allele) WB:WBVar00296709
- ham-3: (allele) WB:WBVar00252028; (RNAi) WBPaper00027756; (RNAi) WBPaper00027135; 1 more
- hars-1: (allele) WB:WBVar00252627; (RNAi) WBPaper00038291
- hasp-1: (allele) WB:WBVar00252451
- hbl-1: (allele) WB:WBVar00249558; (allele) WB:WBVar00252390; (RNAi) WBPaper00027756; 1 more
- hcp-3 (Histone H3-like centromeric protein hcp-3): (RNAi) WBPaper00029258
- hcp-6: (allele) WB:WBVar00296303; (RNAi) WBPaper00029258
- hda-1 (Histone deacetylase 1): (allele) WB:WBVar00144307; (RNAi) WBPaper00036019
- hda-11 (Histone deacetylase 11): (allele) WB:WBVar02143989; (allele) WB:WBVar02148285
- hda-2: (RNAi) WBPaper00029258
- hel-1: (RNAi) WBPaper00031057; (RNAi) WBPaper00038381; (RNAi) WBPaper00040559
- hgrs-1: (allele) WB:WBVar00249393; (RNAi) WBPaper00027756; (RNAi) WBPaper00027135
- hil-4: (allele) WB:WBVar00249445
- him-1: (RNAi) WBPaper00036019
- him-14: (RNAi) WBPaper00033101; (RNAi) WBPaper00036019
- him-18: (allele) WB:WBVar00251116
- him-2: (allele) WB:WBVar00143717
- him-5: (allele) WB:WBVar00144023
- him-8: (allele) WB:WBVar00249646
- hinf-1: (RNAi) WBPaper00029258
- hipr-1: (allele) WB:WBVar00251134
- hira-1: (allele) WB:WBVar00251813
- his-1: (RNAi) WBPaper00029258
- his-10: (RNAi) WBPaper00005142
- his-13 (Histone H3): (RNAi) WBPaper00005142
- his-14 (Histone H4): (RNAi) WBPaper00005142
- his-2: (RNAi) WBPaper00027756
- his-20: (RNAi) WBPaper00027756
- his-22: (RNAi) WBPaper00027756
- his-24: (RNAi) WBPaper00027756; (RNAi) WBPaper00004630
- his-25 (Histone H3): (RNAi) WBPaper00005142
- his-26: (RNAi) WBPaper00005142
- his-3: (RNAi) WBPaper00029258
- his-32: (RNAi) WBPaper00029258
- his-37: (RNAi) WBPaper00027135; (RNAi) WBPaper00029258
- his-39: (RNAi) WBPaper00027756
- his-4: (RNAi) WBPaper00027756
- his-40: (RNAi) WBPaper00027756
- his-41 (putative histone H2B 3): (allele) WB:WBVar00249927; (RNAi) WBPaper00027135
- his-42 (Histone H3): (RNAi) WBPaper00005142
- his-47 (Histone H2A): (RNAi) WBPaper00038381
- his-48: (RNAi) WBPaper00029258
- his-49 (Histone H3): (RNAi) WBPaper00027756
- his-5: (RNAi) WBPaper00029258
- his-52: (RNAi) WBPaper00027756
- his-54: (RNAi) WBPaper00027756
- his-57: (RNAi) WBPaper00038381
- his-6: (RNAi) WBPaper00027756
- his-61: (RNAi) WBPaper00038381
- his-65: (RNAi) WBPaper00029258; (RNAi) WBPaper00038381
- his-66: (RNAi) WBPaper00029258
- his-67: (RNAi) WBPaper00029258
- his-68: (RNAi) WBPaper00038381
- his-69: (RNAi) WBPaper00029258
- his-7: (RNAi) WBPaper00029258
- his-72: (RNAi) WBPaper00029258; (RNAi) WBPaper00040984
- his-8 (Histone H2B 2): (RNAi) WBPaper00027756
- his-9: (RNAi) WBPaper00005142
- hlh-1: (allele) WB:WBVar00251030; (RNAi) WBPaper00027756
- hlh-12: (RNAi) WBPaper00027756; (RNAi) WBPaper00027135
- hlh-14: (allele) WB:WBVar00249344
- hlh-16: (allele) WB:WBVar00252250
- hlh-2: (allele) WBPaper00039950; (RNAi) WBPaper00006370; (RNAi) WBPaper00029258
- hlh-30: (RNAi) WBPaper00027756
- hlh-6: (allele) WB:WBVar00249347
- hlh-8: (allele) WB:WBVar00249756; (allele) WB:WBVar02148004
- hmg-1.2: (RNAi) WBPaper00027756; (RNAi) WBPaper00003453
- hmg-12: (allele) WB:WBVar00249826
- hmg-20: (RNAi) WBPaper00005486
- hmg-3: (allele) WB:WBVar00251408; (RNAi) WBPaper00038381
- hmg-4: (allele) WB:WBVar00250836
- hmg-5: (allele) WB:WBVar00252237
- hmgr-1: (allele) WB:WBVar00252866; (RNAi) WBPaper00038381
- hmgs-1: (RNAi) WBPaper00038381; (RNAi) WBPaper00040559; (RNAi) WBPaper00042257; 1 more
- hmp-1: (allele) WB:WBVar00317343
- hmp-2: (allele) WB:WBVar00296405
- hmr-1: (allele) WB:WBVar00600965
- hnd-1: (RNAi) WBPaper00027756
- homt-1: (RNAi) WBPaper00004615
- hop-1: (RNAi) WBPaper00005903
- hpl-2: (allele) WBPaper00038257; (RNAi) WBPaper00028369
- hpo-11: (allele) WB:WBVar00252825
- hpo-18: (RNAi) WBPaper00029258
- hrg-13 (Heme Responsive Gene): (allele) WB:WBVar02125539
- hrg-7: (allele) WB:WBVar01474420
- hrpa-1: (allele) WB:WBVar00249809; (RNAi) WBPaper00040984
- hrpc-1: (allele) WB:WBVar00252870
- hrpr-1: (RNAi) WBPaper00038381
- hrpu-1: (RNAi) WBPaper00036244; (RNAi) WBPaper00040984
- hsd-3: (allele) WB:WBVar00250857
- hsf-1: (RNAi) WBPaper00027135
- hsp-1: (allele) WB:WBVar00317330; (RNAi) WBPaper00025163; (RNAi) WBPaper00038381; 1 more
- hsp-3: (RNAi) WBPaper00025202; (RNAi) WBPaper00026635
- hsp-4: (RNAi) WBPaper00029258; (RNAi) WBPaper00038381; (RNAi) WBPaper00046852
- hsp-6: (allele) WB:WBVar00249556; (RNAi) WBPaper00026635
- hsp-60: (RNAi) WBPaper00046852
- hsp-90: (allele) WB:WBVar00095113; (allele) WB:WBVar00251908; (RNAi) WBPaper00038381; 2 more
- hsr-9 (Protein hsr-9): (RNAi) WBPaper00029258
- hst-1: (allele) WB:WBVar00249661
- hst-2 (Heparan sulfate 2-O-sulfotransferase hst-2): (RNAi) WBPaper00045573
- htp-3: (allele) WB:WBVar00252280
- htz-1 (Histone H2A.V): (allele) WBPaper00035328; (RNAi) WBPaper00027756; (RNAi) WBPaper00027135; 1 more
- hut-1: (allele) WB:WBVar00250428; (RNAi) WBPaper00032977
- icd-1: (allele) WB:WBVar00251694; (RNAi) WBPaper00031019; (RNAi) WBPaper00036019
- icd-2: (allele) WB:WBVar00251901; (RNAi) WBPaper00040559; (RNAi) WBPaper00040984; 1 more
- icln-1: (allele) WB:WBVar00604084
- icp-1: (allele) WB:WBVar02147895
- idha-1: (RNAi) WBPaper00040559; (RNAi) WBPaper00040984
- ifd-2: (allele) WBPaper00004897
- ife-1: (allele) WBPaper00037963; (allele) WB:WBVar00252764; (RNAi) WBPaper00004940
- ife-3: (allele) WB:WBVar02125540; (allele) WB:WBVar02141138
- ifet-1 (Translational repressor ifet-1): (allele) WB:WBVar00251749; (allele) WB:WBVar00600878; (allele) WB:WBVar00604002; 1 more
- iff-1: (allele) WB:WBVar00249526; (RNAi) WBPaper00038381
- iff-2: (allele) WB:WBVar00249441; (RNAi) WBPaper00040984
- ifg-1: (RNAi) WBPaper00026846; (RNAi) WBPaper00038381
- ift-20: (allele) WB:WBVar00251741
- ift-81: (allele) WB:WBVar00251256
- ify-1: (allele) WB:WBVar00249969; (RNAi) WBPaper00029258; (RNAi) WBPaper00038381
- ikke-1: (allele) WB:WBVar02145120
- ilcr-2: (allele) WB:WBVar00249841
- ima-2: (allele) WB:WBVar00250307
- ima-3: (RNAi) WBPaper00025139; (RNAi) WBPaper00038381; (RNAi) WBPaper00040559
